substantia nigra reticulata, isthmic part
Mus musculus (genes given as human orthologs), Harmonizome dataset Allen Brain Atlas Adult Mouse Brain Tissue Gene Expression Profiles

Set type: tissue
Association: gene-tissue associations by differential expression of gene across tissues
Measurement: gene expression by in situ hybridization

High expression (1099):
PXMP4 TAF1A RIDA PMS1 SLAIN2 CDC6 ALDH1A1 CD81 LOC100129520 NKAIN4 GYS1 HINT3 DNAAF11 MYOC CPT1B HOXD9 BPIFB6 STYXL1 PUF60 DNAJC13 VWA1 PNPLA2 CST11 AHNAK ABCC12
TBC1D23 GUCY2C CCDC83 ASF1B SLC27A3 TTYH2 LBH DNAJA3 HGD MTRR EFCAB5 SUV39H2 ZNF354A GNB1L NDUFA5 LRFN3 HMG20B NEUROG3 TNFRSF17 KYAT1 F2 CD247 ZNF711 RBM12 MMP9
EVL VAV1 ANXA1 SPAG1 LIX1 PPIH ARHGAP23 TMEM63A TRIM50 LDOC1 FOXRED2 BLOC1S6 BICRA CSHL1 ACTA1 SNU13 EXOSC3 GPX5 F13B RTN4IP1 ATP1A2 DCDC2 LAMC1 BRDT CATSPER3
UBE2G2 ITSN1 EMC6 BORA RBM17 MYLK STIM1 CD200R1 TALDO1 NUDCD1 CXCL16 SLC46A2 ARL8A TBL3 BEND5 NDUFB4 SOFU1 PLD1 VILL NUP42 IAPP SPATA19 SNAPIN APOE CCL19
ARSK DENND1B FOXA1 DPPA4 NKG7 TRIM39 NCOA2 OLFML3 ESCO2 CPXM2 LSM4 SLC7A5 ELL KCND3 POFUT3 SARDH RBPMS2 DET1 CRIPTO NTMT1 NAT8 AP2S1 P2RY10 JADE1 FBXL4
SYNJ1 GJA1 COL1A2 GK2 SCARB2 ALDH1L1 TFAP2C PLOD1 FCHSD1 BPGM MRPL21 ALG8 LMTK3 ASPN CLSPN PTGDS MVP RETSAT C19orf81 TLCD4 FGL2 THBD QKI PHF14 ATP6V1H
ETNK1 RRAGA NEK5 CPLX4 KIF2C RUBCNL TMEM38B ARRDC5 BTF3L4 ART4 RRP12 RIPK3 PAFAH2 RHOG RNASE4 NDRG1 DDIT4L PLA2G15 ALDH1A2 KATNIP SLC6A3 ELOVL6 SPARC ADRB2 PUM3
ZFP42 FAM171A2 GALK1 TIPE1 EMILIN2 MARVELD2 GGCX SLAIN1 SLC25A24 ZNF263 KASH5 CYP11A1 STX12 TREX1 PRDX1 CSRNP1 LAMA5 LUC7L WFDC8 GFAP TNNI3K GOLT1B PRICKLE3 KIN EYA1
FTCD ARHGAP21 MDFI SLC23A1 VAMP8 CEP170B CARHSP1 D2HGDH MAP2K4 CAVIN2 G3BP1 SPEM1 ELOVL3 LITAF SHROOM1 RAB7B CD209 SYMPK ITIH5 BCS1L TAPBP JAG1 FA2H HLA-DQA1 ATG7
AGPAT4 CCL22 CFAP68 KRT25 GGT1 SERPINB1 LAIR1 MST1 C1orf198 RAD51 EN1 HMGCS2 HEMK2 CST3 ARHGEF10 ANKRD34B NTSR1 CFH PROP1 SLC25A12 OPN1LW FZR1 ENO4 XRCC4 HCK
MGP UNG PDE6D TNK1 B3GNT8 RAB8A SLC7A6 LOC102723903 CD320 UQCRQ VAX2 BMAL2 HACL1 PGLYRP1 FOXF1 CHTF18 PRSS23 SPTY2D1 AIF1L PIGN CELA1 DNAJC24 KDF1 GARIN2 DAPK2
BNIP2 AKR1B10 LETMD1 SUSD3 YTHDF2 IFFO2 UGT2B28 CEACAM20 GPR65 PLEKHG3 CDC42EP5 ACTC1 HTR3B RPS27L PHLDA1 ANGPTL7 ITIH2 RPS6KA6 ENOX2 BCAN DNAJC8 KIF12 PABPC4L KLKB1 ICAM4
NUDT1 TSLIG3C HHAT PHTF2 TRPT1 CFTR NME3 MAGEB16 PDGFB LOC81691 TRIM68 OSBPL2 UGT2A3 SLC28A2 TIMD4 MOAP1 QPCT SLC13A3 ERP44 SOX10 TMEM184B GTF2A2 NMRK1 SELENOP NFYC
FAM199X P2RY2 TMEM125 LENG1 GPR55 TRPC6 IGF2BP1 MGAT1 ARG1 NDE1 SPTLC1 GET3 FBLN1 ENAM ABHD4 PHOSPHO2 SLC17A2 CDX1 NOX4 TESPA1 OMA1 LSM2 H3C15 WSCD1 SLC6A12
YTHDF3 GFPT2 DCPH1 SMS CHIC2 ARHGAP19 CD74 KATNBL1 CNN1 GLTP CHAD CCN2 INO80C IL21 XIAP NLRP6 RASSF2 KEL BCO1 BSPRY SPACA3 ASPDH ALG9 ATP12A FAABTP
SGCA DMAP1 ISYNA1 SLC44A1 TGM1 FGFR1 BAIAP2L1 PHLDA2 SBF1 SIRT3 OR4M1 C11orf86 VWF NOTCH3 NFU1 ZNF618 TRMT6 DES WDR46 FAM89B FGF3 FBXO32 NFX1 RPS13 DUSP19
CCNA1 TOE1 MAPKAP1 ACSS2 AFP SYCN CHRNA5 SNX20 TRAPPC2 CYP2E1 LPAR1 P2RY12 CDC42EP1 FMO1 CNGB3 IGF2 BIN1 RASIP1 SLAMF7 NARF RBBP8 NRG4 MYPN ADH7 LRRC14B
DHRS7C MATN1 SEC31A GFI1 ZBTB11 GRHPR ITGB4 NTN1 FOXS1 CDKAL1 DUOXA1 FABP12 SLC10A4 ALDH1L2 RARS1 ESPL1 TTLL12 AKAP10 SCP2 OLIG2 FGF9 CREB5 SLC6A11 DAAM2 MOBP
OAS1 GOLGA7 HOXC10 SASS6 OAT TMEM234 AEBP1 LRG1 MAGEA10 CCDC63 NFKB2 ARRDC1 CYP39A1 CCNB1 MRPS35 FAM217A ZC3HAV1 PAF1 KLHL7 SYTL4 FCRL5 GTF2H1 C1QTNF2 GRK1 IL2RG
EMP3 OR5A1 HEPACAM2 AIRE MPV17L2 SPRYD3 FXYD5 GFI1B MRPL43 RALGDS SPP1 GRN KDM2B IL13RA2 IL13RA1 ARMCX2 TP53I13 ZNF2 ECH1 ZNF276 MAGEA11 CRX SERPING1 NPHP1 SMARCA4
PLD2 TMEM97 SURF6 DAPP1 TNFRSF11B DDI2 PAPLN GNMT EIF3A AMACR MPPE1 FGD6 USP50 GALNT5 MIMS1 ANGPTL3 CLDN11 CBR1 MYO1C MEF2B ADAMTSL5 PHPT1 NAPRT VIM PROKR2
FBLIM1 C8orf33 CXCL12 HOXC11 EAF2 CSNK1E GJC3 ARHGDIB PARP12 FMOD C1GALT1 LOC728637 KCNA10 TMEM11 SKIDA1 SLC51A C19orf53 BRI3BP CCDC106 PLA1A SLCO1A2 SHKBP1 SULT1C3 DYDC1 EMCN
KRT14 RFC4 PADI6 LTB4R MUC20 TNFRSF14 PLLP ETFDH SLC6A13 CXCL17 TUBB2A GFRA1 SERINC3 RANBP17 TARS1 YIPF7 SAA2-SAA4 PPCDC ZNF707 BCL2L10 UPK3B XIRP2 CDCA7 PAICS ATP1B3
TSPO2 MORN5 CMTM5 EBP PRR5 TMEM100 STAT6 POU2F3 SBNO2 PRR5L ARL6IP1 ORMDL3 NAB2 PSAT1 GSTA3 PPRC1 PRELP CANT1 MED30 TTC23L ANKRD49 TIMP3 REEP4 MRPS21 PSKH1
NPC1L1 CA3 EFEMP2 MCAM P2RX3 NMUR1 HES6 MTMR9 LAP3 P2RY13 HEXB ITGB3BP FCGRT ARID4A GPR142 PLA2G4B TDRD3 CACNA2D2 SPRR3 EIF3L MTARC1 AAAS AQP4 OARD1 ZFYVE19
MAGI3 SDSL EIF4A1 KIF18A HAUS8 SH3BP2 MTMR10 HSD17B2 TMEM143 CYP1B1 PACS2 SLC45A1 C19orf25 UNC13C SLC26A6 RNF139 DDHD1 LOXL3 LSM12 MYL9 TMOD2 FBXO2 IFRD2 LDLRAP1 PELI2
BGN SFTPD NANP ARL9 ESRP1 CA14 EDN3 PLEKHO2 ITLN1 CSRP1 GTPBP10 CHRNB3 GPSM1 MFSD6 PICALM ALS2CL ZNF334 BMP15 ALG14 NDRG2 ACTA2 TMEM17 PDZK1IP1 SSC4D SFT2D2
TMEM161B AREG ARMCX6 METTL18 PSMG2 RGS1 JUN TPPP3 CDH23 ISL2 SPMIP5 CCDC51 PTTG1 GYS2 CWC15 APP CLRN3 MYLIP HYCC2 CCDC6 NFIL3 LRRC3B ALDH3A1 MYRF ACTG2
SYNGR2 FANK1 ANKRD61 C2 VWCE LSM10 MFSD6L TMEM65 PLA2G10 PPP4C IARS2 PSMG3 CASKIN2 UTS2R MBP FN1 SERPINI2 CRISPLD2 THEM5 MACROH2A2 ZNG1A FGFR4 MYL6 PIGY LYSMD3
CCS CERS3 IGFBP3 SLC2A1 VSTM4 EPN2 THBS1 P3H1 RFK COPE SAYSD1 ZDHHC19 SPCS2 FETUB ADAMTSL4 CCDC22 USP6NL PHF23 PPP4R1 CLEC4M PLET1 DIP2B JAML GPT NADSYN1
USP1 ARF6 EXD1 MOSPD1 TMEM132C COL1A1 NAPEPLD SLC10A3 CAV1 FARS2 BTN2A2 MEPCE RAP1GAP2 NLRX1 DPF2 DERA NAGA UCP1 LDHC RSBN1L PARM1 SGCE PACRGL NLRP5 TCTA
LYZ LYZL4 COPZ2 DMTF1 CCN5 IL31RA SLC7A2 SMPD2 PDGFRB AK3 FKBP11 ZBTB41 FHL5 TESMIN LMBR1L FNDC3A POLE3 SLC34A2 DYNC1H1 CCRL2 PUDP BTK COLEC12 KLHDC8A ADHFE1
ICOS ZNF558 FANCB LMLN NDC1 S100A14 DDX56 STK11IP PPM1D TXNDC16 PROC NUDT2 SLC19A3 CHRNB1 CD248 PRMT2IP TUBB4A RNF40 LEFTY2 VARS1 ZMAT5 WIPI1 IL17RB BCAT2 LAMB2
TMEM242 GIMAP6 RPAP2 DDC BET1 FLT4 TMEM253 FZD5 SPON2 RNF213 TXNRD2 RAB13 FABP5 BCL3 CHRM5 P3H4 KRT26 PRDX2 GLUL IGF2BP3 SLC15A2 METTL21A C2orf76 MANBA NDUFAB1
NUPR1 PCMTD1 CPA1 TAS2R60 CCNB2 ACCS CST7 KCNJ8 NOP9 ORC1 TAGLN3 POLD2 MRPL32 S100A16 LMO2 ZBP1 PITX1 SMU1 SH2D1B CKAP2L SYPL1 NOX3 PCDHGA6 ACTL7B AVPR2
GATM MACROD1 RNF34 IGFBP2 DCTN2 ALOX5AP RIOK2 IDNK WNK1 PARVG PMP22 GNGT2 PTDSS2 HOXB13 TRAPPC6B GOLT1A GPAT2 FMO2 MRPS22 FBP2 CLRN1 CPNE1 ACTB PABPC4 NIPSNAP3A
PIGF MTHFD2 RNF13 GIN1 SLC26A11 TMBIM6 PABPC5 FEZ2 ERAP1 COL9A1 CCNE2 RAC2 LRRC69 CLDN18 AADAT SMOC1 HOOK2 SDC4 SLC16A1 CDC20 SIRT5 DDO DEPTOR MCM5 CCR10
COMMD8 SPACA1 XXYLT1 TMC6 CFAP70 SLC16A3 FGFR2 TIMM9 SEMA6D IFITM3 AZGP1 ODAM PLEKHF1 FPGS MSLN HECA ANGEL2 ZPR1 POU2AF2 LCK SERPINE1 PAH CES4A INHBC PAN3
CNDP2 IRGC SPEF1 AIMP2 LEO1 GCGR GNG11 KIFC1 PRMT6 CMTM8 REEP5 IFIT1B MCM8 UACA TIMM50 EFCAB14 TRIM7 ARHGAP4 OR52B4 PP2D1 FRMD4B GUSB PLEK2 EGFL8 NOC3L
KIF17 RHEBL1 C1S A3GALT2 LINS1 ZNF780B ABCA12 MFAP5 POLA1 CHD4 TRAM1 SNRPB2 MFNG CCN4 ZFP91 OMG VTN SET MAPK9 MT-ND3 C3 CD300LD CNTD1 POU2AF1 NCSTN
FGFBP1 CDX4 CST6 ESAM PTGER2 ADH1C PTS NDNF CD226 LOC100129361 ABHD14B MED7 N4BP3 PRKAB1 SS18L2 PALLD CREB3L1 CDC50B DBT TGS1 TLR2 LRRC71 ZNF627 CHRNA4 TINAGL1
CTSS IFNAR1 RABEPK ALKBH3 TNN NAT1 ALPG ELAVL2 NR1H3 BCL6 FGB PRDM9 CLTA SLC4A9 DNAAF5 LEFTY1 MEX3A METTL14 NDUFV3 TFPI BLTP2 OSR1 TFB1M VANGL2 ZCCHC24
TAS2R40 NKAIN1 DIABLO PRIMPOL GPN3 CIDEB CILK1 BTN1A1 LRIG1 TSPAN8 ATG4A SLC2A5 PLAC1 MIEN1 OSBPL11 MAN2B1 ABCA1 PGD PDZK1 CPVL AKR1B1 MBD4 OR51E1 CEP41 IL22RA1
HLCS CREB3L3 OR4Q3 SLC7A6OS SLC18A2 ACER2 COLGALT2 NUBP1 ARPC1B PGLYRP2 PILRA CD86 SLC25A32 CHRNA10 CCL21 DRG1 SHCBP1L HMGCL WDR27 DPM3 ZNF275 CHIA BUD23 BIK

Low expression (501):
PRSS21, ZNF274, SLCO6A1, DYNC2I1, MAP3K14, FRAS1, MDGA2, EGLN1, SHC4, DGKD, DUSP18, SPRED2, CRADD, FER1L5, MYO9B, HBEGF, QSOX2, MYCL, TMEM44, UGGT2, CENPP, FKTN, NRCAM, KCNK7, TBL1X,
REV3L, ZBTB2, NPVF, GPR35, PLK5, TMEM114, UHRF2, SERGEF, SPIB, PPP3CA, TRIM11, CACNA2D4, LIPT2, THRB, IFT46, BAZ1A, ZDHHC21, INS, ZNF804A, ERICH3, TRIO, GAS2L3, FBXO36, HSF1, NLRP12,
TM2D2, HIF1AN, DOCK3, PRDM10, NTAQ1, VSIG10L, HIGD1C, CUEDC1, TRPV2, CLDN23, TBK1, RUVBL1, TOMM34, PIGX, DTWD1, RTL5, RBMX, GNA14, USP36, L3MBTL3, REG1B, GOLGA7B, SNX33, SUMO3, TOPORS,
GREM2, GON4L, MTHFS, ZRANB3, DPY19L1, CSPP1, RAPGEF4, EGR4, CDK6, HOXC9, GAB3, HCN1, OR6K2, DENND4C, SLC7A7, SRSF7, CPSF4, SLC40A1, TTLL10, FRRS1L, SRCAP, TTLL8, SLC9A4, EEF2KMT, PRPF38B,
TLE4, HPS1, CDK12, PHC3, ZSCAN26, ZNF488, YIPF3, AMT, RFTN2, TNFAIP8, SNRPD1, ZNF771, BCORL1, PKP2, CYLD, ITPA, ATP9B, STRA8, NRG3, SF3B1, DSG2, LRFN2, DAGLA, PCDHGA2, KCNJ4,
MSH6, SLC35F3, CPA3, PRRG3, HUS1B, QTRT1, SDHB, KSR1, GLIPR2, BBX, DBX2, LRRIQ1, PPT1, ORC2, HUWE1, ADRM1, SLX4IP, ZNF800, MPHOSPH10, KRT84, RALGAPB, GSTM2, OCIAD2, OPHN1, SLC25A46,
ARHGAP20, AOPEP, TMEM41A, IRF5, RPS6KA2, TRHDE, RUNX1, CTBP2, LYPD5, ZNF729, OGFRL1, NECTIN1, ABTB1, TIAM1, FCGR1A, PRICKLE1, LOC102288414, SDF2L1, PDP1, SETDB1, ZNF787, GPATCH2L, IFT88, DLG5, SYNJ2BP,
PPIL1, RELN, GMEB1, GDPD1, STYXL2, DDX6, CNTRL, IFIT2, OTOF, PCDHGA3, COL23A1, NEK3, CKLF, GNPTAB, SLC39A9, RPRM, SMAD4, NSMCE4A, MGA, TRMT61A, FBXO42, TBC1D21, SH3GL1, ACSL4, RNF111,
PPP1R15B, ADNP, VMAC, DCTN1, CDH2, SPHK2, NDUFA1, PPP1R35, C7orf25, CRMP1, UMODL1, FAAP20, IGF2R, SYCP1, SHANK2, RNASE11, CUZD1, MAPK10, SYDE2, GANAB, GCFC2, COQ9, TRIM71, ALLC, ZBTB21,
AMN1, PRKX, MCM7, TOMM70, ZNF416, CRTAM, EFCC1, RBM7, HIVEP2, GOLGA2, C8orf34, MSL2, CEP126, TRIM9, ADAM21, LRRTM1, GAL3ST2, RHBDL3, TRAT1, ENDOU, NPPC, RBM15, BBS1, ELL2, PEX11B,
DHX16, RAB28, CREB1, ANGPTL1, SH3RF1, FAM229B, DMXL1, TBP, SEC24D, STOX2, MAP4K1, ST8SIA4, TUBGCP4, RNF19B, ZDHHC14, PIK3CB, DOT1L, ITGA6, NPAT, MFSD11, TP73, OXNAD1, ZNF454, SLC35E4, RALGPS1,
CRK, DYDC2, LBR, ACAP3, NOCT, CMIP, CLOCK, GEN1, KCNH7, SYNDIG1, SLC43A3, RTF1, CDK5R1, HGS, TRIP6, CDH7, SPATA20, NDST2, SLC22A23, DGKE, HUNK, ING2, SLC12A6, PEX11A, TOX,
SPTB, SENP1, UVSSA, TESK1, ARL4A, HPS4, IFI44L, TAPT1, THSD7B, UNC5C, WNT7A, ATP13A1, FAM227A, SLF1, CBL, EMC7, NPRL3, GTF2A1, KLF9, HIRA, RHOT1, PAG1, SMC3, EPHX4, SUPT4H1,
LHX1, GUCY1A2, MRPL57, PLPBP, TANC2, LRRC19, CDHR4, MED10, SNRNP200, KAT7, C1GALT1C1, WDR54, CBR4, CDH12, SLC12A4, ARMC10, NWD1, UBTF, MAFB, CTNNA2, FAM120B, RRM1, CEMIP2, GRB14, PARN,
CHD8, LARGE1, DPEP3, YWHAZ, COG7, USP7, DNMT1, GPR19, SP4, KLHL26, DLG2, ZC3H11A, FIBCD1, ZNF616, KIRREL3, SCRN1, ABLIM1, PAK1IP1, GALNT14, SF3A3, UBE2E1, RAPGEF2, EMC10, FEN1, GARNL3,
TDO2, ERC1, MAP3K12, MTMR3, ZSCAN30, ARHGAP32, TMTC1, ZC3H14, RBFOX1, WDR17, CKAP2, KRT82, ATP5PB, KMT2C, USP28, RAB26, TMEM260, KANSL1L, SNTG1, PRKAG1, ELAVL1, AR, SFMBT1, RWDD2A, PNMA3,
RILP, SERAC1, ZNF585A, SMG6, LMNB1, PLCB2, MINDY1, STPG3, CIAO2A, CFL1, FMR1, NUP85, CHRM1, KDM2A, PLAC8L1, PEX10, ZNF316, TICAM2, SETD2, RXRG, KLHL3, OAZ3, AKAP13, MRPL48, CPB1,
KIF27, NADK, USP40, ATF1, MIER3, NELL2, FLVCR1, ATP1A1, ARL16, DARS1, ARHGAP5, IL18RAP, TPD52L2, MAP3K2, NSD1, TIMM13, ROCK2, ECSCR, AVEN, KLF13, PGK2, AXIN2, NPY2R, FDXR, FAM220A,
ZDHHC7, OSBPL8, PHF3, PDAP1, FAM228B, ACTR1B, PCDHGA1, GIPR, PCDHA11, ZBTB46, RMP64, AMIGO3, NRG2, TRMT44, RUNX3, ADGRG4, FNDC3B, DSCAML1, SMPD3, UBA2, NUDT5, ABI2, GRB2, TBX4, ZNF292,
RCL1, MYRFL, ZFP41, CAMK2B, PTPRR, C2CD5, NHS, C4orf50, TRAPPC8, RAB10, GPN1, PREPL, CASP16P, EIF4EBP3, ZNF445, PALM2AKAP2, GPBP1L1, ARHGAP42, PGBD1, WFIKKN1, MFSD12, WDR82, TSACC, TAB2, SST,
MED4
